TFAP2E (transcription factor AP-2 epsilon)
Homo sapiens, ChEA3, GTEx co-expression library

Content: the 300 genes whose expression follows the factor's most closely across GTEx samples

Co-expressed genes (300):
TMEM145, SRRM3, TMEM178A, PPFIA4, CACNA1A, KCNK9, STRC, ZIC3, SRRM4, ZIC2, UNCX, FGF17, CNPY1, MYT1, BARHL2, ZIC5, LINC02054, EN2, PAX6, SLC35F4, GABRD, ZFYVE28, KCNC1, TRIM67, ALS2,
CRTAM, CARMIL3, NRXN2, ACAP3, PRRT2, XKR7, TIAM1, TNFRSF25, ZIC4, MMP24, UBAP1L, TLX3, TMEM266, CKMT1B, VSX1, BARHL1, KCTD2, PRR35, TRIM9, SPTBN4, MTCL1, SLC8A2, SHF, CERS5, PLK5,
MIR124-1HG, CCDC175, GRIN2C, TMEM132E, GRIK2, RBFOX3, GRM4, MDGA1, CAMKK2, RGS11, SLC6A7, GPR137C, MAPK8IP3, RNF112, LINC00304, ADAM22, IGLON5, ADAM11, CAMK4, ENO2, SCN2A, NEUROD1, PKD1, GRM1, AKAIN1,
ELAVL3, MEGF11, CLVS2, CDH22, MCF2L, TMC2, CHN2, SRGAP3, CBLN1, CCNP, NEUROD2, BRICD5, MAST1, RIT2, FAM131C, GABRA6, PRKCZ-AS1, VPS53, TUBB4A, NPTX1, CA10, AMER3, MTCL2, KCNAB3, ABCG4,
SHISA8, SYNGR1, GALNT9, KIAA0513, TRIM3, TRIM11, RHBDL1, OTX2, RAB26, TRIM46, DAB2IP, STXBP5L, TMEM151B, MICAL2, WSCD2, FSTL5, PPIP5K1, SKOR1, PCLO, DISP2, C20orf204, KCND2, CACNG2, FBXO44, CALN1,
PAK5, CBLN3, LZTS3, PHEX-AS1, GOLGA7B, YPEL4, MADD, ZBTB18, SH3GL2, SLC12A5, ZIC1, FAT2, ETV1, GACAT2, DIRAS2, STXBP1, ZNF382, HECTD4, GRIA4, SYT2, ANK3, CRTC1, NRXN3, TLE2, LINC01772,
CELSR3, KCNA1, CHD7, PDZD7, GRIPAP1, UNC80, IGSF21, PVALEF, PCDHGC4, PURG, STX1B, ZNF30, DGCR5, VAX2, NPFFR1, KIAA0087, KCNT1, FGF3, C20orf203, KLHL3, IQSEC3, ZNF521, RAB37, SAMD14, PCDHA8,
CDH18, SCRT2, CADM3, RASGEF1C, OR1F1, SYT4, L1CAM, LCN8, GLCE, PPP2R5B, PISD, CROCCP3, RTN4R, PTPRR, ZP2, NREP, CACNA1B, HTR5A, KIFC2, ADAM20P1, SPTAN1, ASIC3, SPOCK2, GPR162, TRPM3,
MAB21L1, SEZ6, STRCP1, NHLH2, HPCAL1, ATP6V1G2, GPR158, ADD2, GPR83, ATP2B2, VWC2, KLC2, RASGRF1, LRRC74BNL, AP3B2, OIP5-AS1, CAMK2B, CACNB4, PTH2, BSN, KCNK1, POLB, SSPOP, PLEKHG5, RUFY2,
SLC35F3, CLSTN1, PPM1H, PAXIP1, SLC1A6, PSD3, B4GALNT1, GAS7, IGDCC3, POLR3F, PKIB, CDH10, RIMS1, PHYHIP, CLK4, KCTD8, FAM131B, SFI1, PLEKHD1, KHDC3L, GALNT13, CCDC177, SBK1, PCBP4, NDRG4,
RELN, SLC22A31, CNKSR2, WFIKKN1, MORN1, NMNAT2, CCSAP, ANKRD13B, ADGRL1, RPAP2, C14orf132, CLSTN3, HCN3, SS18L1, TMEM120B, NDUFA6-DT, ARHGEF33, OPCML, ACP7, CPNE9, SNAP25, KRTAP5-AS1, LINC02010, LINC02110, FAM241B,
GNG13, ARK2C, FGF9, SYNE1, KCTD6, ABLIM1, MAGEE2, PCDHA5, MAP3K12, PCNX2, ZNF702P, ACTL6B, KCNJ3, NDRG3, NISCH, AJM1, GRID2, SALL2, ANKS6, LUC7L3, LINC02693, LAS1L, SMG1P7, MAPKBP1, TSPAN5
